Transcription factor: HAND1 (heart and neural crest derivatives expressed 1)
Species: Homo sapiens
Database: ChEA3 tissue library, urinary
Content: genes co-expressed with the factor in samples of this tissue

Co-expressed genes (300):
BARHL2, CFC1, MPP2, IGKV1OR1-1, RADX, DLX4, CDX2, NT5C3B, PCDH19, BHLHE23, ENO1, SPINK2, SYT3, PTF1A, RPS2P46, SLIT2, ZKSCAN8P2, RP11-452G18.2, GBX1, DHFR, DMRTA2, GATA4, RPS2, RP11-927P21.9, CDC25A,
PITX3, CENPU, FTLP12, NCAPH, LBX1, NKX2-5, SNRPA1, INTS14, RDM1, BRSK2, URAD, AGBL5, COPS3, HTR6, ZNF689, EEF2, RNF40, EPOP, ZNF768, NKX2-8, RP11-251G23.2, WBP11, PLS3, NEUROG2, CDC23,
RFC2, HIRIP3, SSRP1, MORF4L2, HOXD13, XRCC6, RPL8, RPA1, LHX2, TPI1, TUBG1, MID1, DPYSL5, JPH3, NME4, ABT1, TEX36, DIRAS1, CTD-2012J19.2, SPEM1, GLO1, MIF, NCAPD3, MCM2, EIF4A3,
MDC1, USP39, ENTREP3, PARP1, AHRR, HMX3, MRPL12, VSX2, SSMEM1, NT5C1A, RP11-536C10.19, GPRASP2, GATA6, CDC6, CBLN1, RNF138, RAC3, TBXT, HDAC3, RNASEH2A, REEP2, UBE2M, CIAO1, SRP68, SLAIN1,
DEAF1, TMEM106C, RIMS4, POU4F1, FEN1, CERS1, HDHD5, HELT, PDXP, FMC1-LUC7L2, MMD2, MPI, BCRP7, DASS-161H22.6, CCT7, SNCB, RANBP1, KLHDC3, UBE2S, PRC1, CCDC184, CDC7, HSPA1A, RP11-486O13.5, NCAPD2,
NRGN, ICMT, IL17F, EFTUD2, RRM1, ALKBH1, MZT1, TIMM17B, ALKBH5, MCM10, KRTAP19-1, MLST8, SMOC1, HDDC3, MCM3, NKX3-2, BIRC5, NABP2, SIX1, AGK, SNRPB, TMEM31, CFC1B, MYBL2, CRYGD,
FAM199X, RPA2, VAX2, GMNN, GLA, TIPIN, RPS2P55, TRIP13, KHSRP, NTMT2, PRMT5, JAKMIP1, HPRT1, AKAP3, BUB1, CSTF3, ZNF503, CCT3, NUP205, TOP3A, AMZ2, FOXM1, ERAL1, RIMKLA, BYSL,
RAD54L, XTBD1, RFC5, RPRD1A, TARS2, CCDC140, ALDOA, EDC3, C18ORF21, STRAP, ABCE1, CTPS1, XXBAC-BPG32J3.22, SCML2, BEX3, CHAF1A, UBE2O, C22orf46P, PRR14, AMOT, TAF5, RP11-848P1.7, MTHFD1, MAD2L2, MRFAP1,
BLMH, MCM6, RP11-545G3.2, SNAP47, CKB, ATPAF1, C1QBP, ELOVL4, FZD9, ABCF1, PGAM1, IGF2BP1, PAICS, LRRC46, HAPLN2, TPGS2, ILF2, ARHGDIG, ASF1B, CIB2, GRK6, YWHAE, NCAPG2, UNG, PPP5C,
PXT1, MSX2P1, CLPSL2, NPAS1, RP11-345F18.1, EN2, FKBPL, CDT1, CDC25C, ZWINT, SNRPD3, VGLL2, RPL27, CENPQ, UBL7, SNRPC, PCMT1, CALM3, SAE1, PRPF19, LINC02693, TUBB, MC4R, ARID3B, DTL,
DNAJC8, POLA2, BORA, MRPL10, CCDC117, SMARCB1, GEMIN4, RBBP7, C19orf81, CDC45, RAD51AP1, PIP5K1A, CSNK1E, MRPL45, PPIH, BRD2, PSMD10, FBXO5, TIGD3, PTGES3, LMNB1, CFAP141, CDCA5, FNDC10, SNRNP200,
LDHA, DCLRE1B, CSPG5, NME1, YBX1, MCMBP, MRPL37, ALX4, CMTR1, OTOP1, KATNA1, U2AF2, DARS2, OR1F2P, NUP62CL, DRG1, PCGF6, CILP2, CTD-2228K2.1, OR1F1, SF3A3, AKIRIN2, STIP1, RP11-1252D15.1, SLFN11
